Organism: Homo sapiens
Source: Harmonizome dataset GeneSigDB Published Gene Signatures
Set type: PubMedID
Association: gene-PubMedID associations by PubMedID of publication reporting gene signature
Measurement: association by data aggregation

Genes (1124):
AANAT, AASS, ABCB8, ABCC5, ABCG2, ABHD16A, ABHD2, ABL1, ACACA, ACADM, ACADS, ACIN1, ACP3, ACSL1, ACTB, ACTN3, ACVR1, ADA, ADAM15, ADIPOQ, ADK, ADRB2, AFF2, AGER, AGPS,
AIMP2, AK1, AKAP1, AKAP3, AKAP8, AKR1C2, AKT3, ALB, ALDH3A1, ALDH4A1, ALOX15B, AMELY, AMY1C, ANAPC2, ANAPC4, ANG, ANGPT1, ANGPT2, ANGPTL4, ANXA1, ANXA4, AP3S1, APAF1, APLNR, APOD,
APP, APPBP2, APRT, AQP6, AR, ARFGEF1, ARFGEF2, ARHGAP11A, ARHGAP29, ARID3B, ARL1, ARL3, ARMC1, ARPC1A, ART4, ARTN, ASPM, ATF2, ATM, ATP2B1, ATP5MC3, ATR, ATRX, B3GALT4, B4GALT6,
BAG3, BAP1, BAX, BAZ1A, BAZ2A, BCAR1, BCL10, BCL2, BCL2L1, BCL7C, BCR, BMP7, BORCS8-MEF2B, BRIP1, BTRC, C1D, C3, C4B, C4BPA, CA9, CACNA1H, CACNA1I, CALM1, CALM2, CALM3,
CAMK1, CAMK2A, CAMK2B, CAMK2D, CAMK2G, CAMK4, CAMLG, CAPN1, CAPN15, CAPN2, CAPS, CAPZA2, CAPZB, CASP10, CASP2, CASP3, CASP6, CASP7, CASP8, CASP9, CAST, CAV1, CCK, CCL24, CCL5,
CCN4, CCN5, CCN6, CCNA1, CCNA2, CCNB1, CCNB2, CCNC, CCND2, CCND3, CCNE1, CCNE2, CCNF, CCNG1, CCNG2, CCNH, CCNT1, CCNT2, CCR5, CD14, CD160, CD163, CD19, CD1A, CD1C,
CD1D, CD1E, CD2, CD209, CD22, CD244, CD28, CD33, CD34, CD37, CD38, CD3D, CD3E, CD3G, CD4, CD40, CD40LG, CD44, CD5, CD6, CD63, CD68, CD69, CD7, CD72,
CD74, CD79A, CD79B, CD80, CD83, CD84, CD86, CD8A, CD9, CD99, CDC123, CDC16, CDC20, CDC25A, CDC25B, CDC25C, CDC34, CDC42, CDC42BPA, CDC6, CDC7, CDH1, CDH11, CDH5, CDK16,
CDK2AP1, CDK4, CDK5R1, CDK5R2, CDK5RAP3, CDK7, CDK9, CDKN1A, CDKN1C, CDKN2B, CDKN2D, CDKN3, CEACAM5, CEBPB, CENPF, CENPU, CES2, CFB, CFLAR, CFTR, CGGBP1, CHD1, CHEK1, CHST10, CHST4,
CIB1, CKMT2, CKS1B, CKS2, CLASRP, CLCN6, CLCNKA, CLEC10A, CNN1, CNOT12, CNTF, CNTFR, COIL, COL18A1, COL1A2, COL3A1, COL4A2, COL4A3, COQ7, CPSF6, CR1L, CR2, CRADD, CREBL2, CRISP3,
CRLF1, CRP, CRY2, CRYGS, CSF1R, CSF3, CSF3R, CSH1, CSK, CSN2, CSNK1G3, CSNK2A1, CST7, CST8, CSTF1, CSTF3, CTNNA2, CTRB1, CTRL, CTSD, CTSG, CTSK, CUL1, CUL2, CUL3,
CUL4A, CUL5, CXADR, CXCL1, CXCL10, CXCL13, CXCL2, CXCL3, CXCL5, CXCL9, CXCR4, CYB561, CYBB, CYP11A1, CYP19A1, CYP21A2, CYP4A11, CYP51A1, DAG1, DAPK3, DAZ1, DBN1, DBP, DCC, DCK,
DCN, DDX52, DEGS1, DENR, DEPDC1, DGAT1, DIABLO, DLG4, DLX3, DMC1, DMPK, DMRT1, DMXL1, DNAH11, DNAH17, DNAH5, DNAJB2, DNAJC3, DNASE1, DNASE1L1, DNM2, DNMT1, DNPH1, DOCK1, DOCK4,
DPP4, DPYSL4, DR1, DSP, DTNA, DUS4L, DUSP2, DUSP6, DYNC1I1, E2F4, EEF1D, EEF1G, EEF2K, EFCAB14, EFEMP1, EFNA4, EGF, EGFR, EGLN1, EGR1, EGR2, EI24, EIF1, EIF1AX, EIF1B,
EIF2B2, EIF2B4, EIF2D, EIF2S3, EIF3C, EIF3M, EIF4A2, ELAVL3, ELAVL4, ELF1, ELF3, ELF5, EMD, EML1, EMP2, ENDOG, ENG, ENOX2, ENPP3, EOMES, EPAS1, EPB41, EPHB2, EPHX2, EPS8,
ERBB2, ERCC2, ERCC5, ERCC8, ERN2, ESPL1, ESR1, ESRRA, ETFDH, ETV6, EWSR1, EXO1, EXTL3, EZH1, EZH2, F10, F2, F2R, F2RL1, F3, F5, F7, FAAH, FADD, FAF1,
FAM107A, FANCA, FANCC, FAP, FAS, FASLG, FASTKD4, FBLN1, FBLN2, FBLN5, FBP1, FBXO31, FBXO5, FCER2, FCGBP, FCN2, FGF10, FGF11, FGF12, FGF13, FGF14, FGF16, FGF17, FGF18, FGF19,
FGF2, FGF20, FGF21, FGF23, FGF7, FGFR1, FGFR2, FGFR3, FGFR4, FH, FKBP5, FLNC, FLT4, FMO1, FMO2, FMO3, FMO4, FMOD, FMR1, FN1, FOS, FOSL1, FOXH1, FRS2, FRY,
FST, FUBP3, FXYD1, FZD7, G3BP1, GADD45A, GAK, GALNT1, GALR3, GATA4, GATB, GBP1, GCM2, GDF11, GET3, GGH, GHR, GIPR, GLRX3, GML, GMPS, GNAI1, GNAZ, GNE, GPA33,
GPC4, GPER1, GPLD1, GPR143, GPS2, GRB2, GTF2B, GTF2F1, GTF2H1, GTF2H2, GTF2H3, GTF2H4, GTF2I, GUCA1A, GYS2, GZMA, H1-5, H3-3A, H3-3B, HACD2, HAND2, HBG1, HCAR3, HDAC1, HDAC2,
HDAC3, HDAC4, HDAC5, HERC1, HGF, HLA-DRA, HLTF, HMGB3, HMGCR, HNRNPA1, HOXD8, HP, HSD11B2, HSD17B4, HSD17B8, HSPH1, HTR1F, HTR3B, HUWE1, IDH2, IER2, IFI27, IFI30, IFT27, IGF1,
IGFALS, IGFBP1, IGHMBP2, IGSF1, IKBKE, IKBKG, IL16, IL18, IL18R1, IL1B, IL1R1, IL1R2, IL2RA, IL33R, INSL4, IP6K3, IQCN, IRF7, IRX5, ITGA1, ITGA7, ITGAM, ITGB2, ITGB5, ITPK1,
ITPR2, IVNS1ABP, JAG1, JUN, KAT2B, KAT7, KCNAB3, KCND3, KCNH8, KCNJ14, KCNJ2, KCNK1, KHSRP, KIAA1217, KIF14, KIF21A, KIF3B, KIR2DL4, KISS1, KLF11, KLRC4, KNTC1, KPNA1, KRT12, KRT4,
KYNU, LAMA2, LAMB1, LAMP5, LAMTOR5, LCAT, LCK, LMNA, LRCH4, LTA, LTBP4, MAB21L2, MAD2L1, MAD2L1BP, MAD2L2, MAG, MAGEA3, MALT1, MAP2K1, MAP2K3, MAP2K7, MAP3K14, MAP3K7, MAP3K8, MAP4K1,
MAP4K2, MAP4K5, MAPK1, MAPK11, MAPK13, MAPK3, MAPK8, MAPK9, MAPKAPK2, MAPKAPK3, MAPKAPK5, MAT1A, MATN1, MATN3, MBD4, MBP, MCCC1, MCM6, MECP2, MED22, MEGF6, MEGF9, MELK, MERTK, MFAP4,
MGAT2, MGAT5, MGLL, MGP, MIB1, MIF, MKI67, MKNK1, MKNK2, MLLT10, MMP1, MMP11, MMP2, MMP3, MMP7, MS4A1, MS4A7, MSC, MSH3, MT1E, MT1F, MT2A, MTA1, MTA2, MTERF1,
MTMR2, MTSS1, MUC1, MUC19, MUTYH, MYBBP1A, MYEF2, MYH4, MYL3, MYL4, MYO1F, MYO5A, MYO9A, MYOCD, MYRIP, N4BP2, NAP1L1, NAP1L2, NAP1L3, NDUFA10, NDUFB8, NDUFB9, NEDD4, NEIL1, NEIL2,
NELFE, NF2, NFKB1, NFKB2, NFKBIA, NFKBIB, NGFR, NID1, NINJ1, NIT1, NKX3-1, NME1, NME2, NME4, NMU, NNAT, NNMT, NOS3, NOTCH4, NOVA1, NPAS1, NPC1, NPHS1, NPM1, NPPA,
NPPB, NPPC, NPR1, NPY1R, NPY5R, NR1I2, NR2E1, NR4A1, NR4A3, NRAP, NRDC, NRGN, NRP1, NRP2, NT5E, NTHL1, NUCLEOLIN, NUDT21, NUDT6, OAS3, OAZ1, OCRL, OGDH, OGFR, OGG1,
OGN, OLFM1, OLIG2, OPCML, OPHN1, ORC5, OSBP, OSM, OTC, OTX1, PCDHGC3, PCK1, PCSK2, PCSK6, PCYT1A, PDCD6IP, PDE1B, PDE3B, PDE6D, PDE9A, PDGFA, PDGFRB, PDGFRL, PDHA2, PDHX,
PDK3, PDK4, PDLIM7, PDXK, PDYN, PECAM1, PGF, PHF2, PHOX2A, PHOX2B, PIAS1, PIAS2, PIBF1, PIDD1, PIK3C2A, PIK3CA, PIK3R2, PIK3R3, PIM1, PIM2, PIR, PITX1, PKIA, PKIB, PKMYT1,
PKNOX1, PKP3, PLA2G4C, PLA2G5, PLA2G6, PLAAT4, PLAGL2, PLAU, PLAUR, PLCB1, PLCB4, PLCG2, PLG, PLK1, PLN, PLOD1, PLP1, PLXDC1, PMS2, PNKP, POLD3, POLL, POLR2B, POLR3A, POLR3C,
POLR3F, POM121, PON1, POP7, POU1F1, POU3F3, POU6F1, PPARG, PPARGC1A, PPEF1, PPIH, PPM1B, PPM1D, PPM1J, PPM1L, PPP1CA, PPP1R12B, PPP1R13B, PPP1R9B, PRC1, PRELP, PRKAA2, PRKACB, PRKACG, PRKAG1,
PRKAR1A, PRKAR2A, PRKAR2B, PRKCA, PRKCD, PRKCG, PRKCH, PRKCI, PRKCQ, PRKCZ, PRKDC, PRKG1, PRKG2, PRL, PROCR, PROK2, PROM1, PROX1, PRPF8, PRSS1, PSEN1, PSG11, PSG2, PSG3, PSG5,
PSG6, PSG7, PSKH1, PSMA3, PSMB4, PSMB7, PSMC6, PSMD10, PSPN, PTDSS1, PTHLH, PTK2, PTK2B, PTP4A2, PTPRU, PTPRZ1, PTS, PTTG1, PTX3, PXN, PYGB, QDPR, RAB13, RAB27A, RAB27B,
RAB3A, RAB4A, RAC2, RACK1, RAD18, RAD23A, RAD23B, RAD51, RAD54L, RAI2, RAMP1, RAMP2, RAMP3, RANBP3, RAP1GAP, RAP2A, RAP2B, RAPSN, RARA, RBL1, RBL2, RCAN3, RECK, REG1B, RELN,
RFXANK, RHAG, RHD, RHOC, RIPK1, RIPK2, RNF139, RNH1, ROCK2, RP2, RPA4, RPL10A, RPL14, RPRM, RPS13, RPS27, RPS28, RPS5, RPS6KA4, RPS6KA5, SAA2, SACS, SCAMP2, SCGB3A1, SCUBE2,
SEC22C, SEC23IP, SEC24C, SEC62, SELP, SEMA4A, SEMA6B, SERF1A, SERPINF1, SERTAD1, SESN2, SESN3, SF3A2, SFI1, SFN, SFPQ, SFTPA1, SH2D2A, SHBG, SHC1, SHOX, SIGLEC6, SIGMAR1, SLA, SLC14A2,
SLC16A6, SLC17A2, SLC22A13, SLC25A12, SLC25A13, SLC25A17, SLC25A6, SLC26A3, SLC28A1, SLC2A4, SLC2A6, SLC34A2, SLC67A1, SLC67A1-AS, SLC7A6, SLC7A7, SLC9A6, SLK, SMAD2, SMAD3, SMAD4, SNRPB2, SNRPN, SOCS1, SOCS2,
SOCS3, SOCS4, SOCS5, SOCS6, SOD3, SP1, SPAG4, SPC25, SPHK1, SPINK2, SPON1, SPRR1A, SPRR1B, SPRR2E, SRD5A1, SRGAP3, SSTR2, ST3GAL2, ST7, STAB1, STAB2, STAT1, STK17A, STK17B, STK25,
STOML1, STON1, STX16, SUCLG1, SURF1, SYN2, SYNCRIP, SYNGR1, TACC1, TAF1, TAF2, TAF4B, TAP2, TAX1BP1, TBX15, TBX2, TBX3, TBXA2R, TCEA1, TCF21, TCIRG1, TCN1, TCOF1, TCP1, TEC,
TEK, TENM1, TEP1, TERT, TFAM, TFDP1, TGFBR2, TGM5, THBS1, THRSP, TIAM2, TIMM17A, TIMM17B, TIMP3, TINF2, TIRAP, TK2, TKT, TLE2, TLE4, TLE5, TLK2, TLN1, TLN2, TLR1,
TLR10, TLR3, TLR5, TLR8, TLR9, TM4SF4, TMEFF1, TMEM11, TMEM74B, TMPRSS4, TNFAIP3, TNFRSF10B, TNFRSF11A, TNFRSF11B, TNFRSF12A, TNFRSF17, TNFRSF1A, TNFRSF1B, TNFRSF4, TNFRSF8, TNFSF10, TNFSF11, TNFSF13B, TNFSF15, TNKS,
TNKS2, TOMM40, TOP3B, TPBG, TRADD, TRAF4, TRAF5, TRAF6, TRAP1, TREH, TREX1, TRIP12, TRIP13, TSPAN4, TSPAN5, TSPAN7, TSPAN8, TTF2, TYK2, UBE2C, UBE2D1, UBE2E3, UBE2H, UBE2J2, UBE2L6,
UBE2M, UCHL1, UNC13B, UNG, UPK1A, USH1C, VAT1, VAV3, VCAM1, VEGFA, VNN2, WBP4, WDR45, WIPF1, WWP1, YWHAB, YWHAG, YWHAZ, ZMPSTE24, ZNF2, ZNF232, ZNF354A, ZNF592, ZWINT

Set: 18786252-TableS1
Study: PMID:18786252
Link: http://genesigdb.org/genesigdb/signaturedetail.jsp?signatureId=18786252-TableS1
